# embryonic morphology variant WBPhenotype:0001136

Organism: Caenorhabditis elegans
Source: WormEnrichr library Phenotypes WormBase 2018
Set type: genes associated with a phenotype

Genes (40):
egl-27, rsp-5, tlf-1, ints-6, wve-1, rack-1, rsp-2, rsp-6, rsp-3, rsp-4, ccf-1, mppa-1, ucr-2.1, fzr-1, arp-1, zoo-1, glo-3, wsp-1, ucr-2.2, rsp-1, rbr-2, ucr-2.3, icd-1, sys-1, mppb-1,
dnc-1, glo-2, lin-40, srz-80, glo-1, arx-1, dlg-1, cmd-1, ucr-1, nhr-60, pop-1, cal-6, C28H8.2, dnc-2, hmr-1
